# Hemiplegia/hemiparesis

Organism: Homo sapiens
Source: DisGeNET, all sources
Class: Disease or Syndrome

Score 0.1 to 0.3 (112):
- ABCA1 (ATP binding cassette subfamily A member 1)
- ADAR (adenosine deaminase RNA specific)
- APOA1 (apolipoprotein A1)
- ABCC6 (ATP binding cassette subfamily C member 6)
- ARG1 (arginase 1)
- RERE (arginine-glutamic acid dipeptide repeats)
- ATP1A2 (ATPase Na+/K+ transporting subunit alpha 2)
- BMPR1A (bone morphogenetic protein receptor type 1A)
- CACNA1A (calcium voltage-gated channel subunit alpha1 A)
- CBS (cystathionine beta-synthase)
- CPT1A (carnitine palmitoyltransferase 1A)
- CRX (cone-rod homeobox)
- DNASE1L3 (deoxyribonuclease 1L3)
- EXT1 (exostosin glycosyltransferase 1)
- EXT2 (exostosin glycosyltransferase 2)
- FKTN (fukutin)
- FGFR1 (fibroblast growth factor receptor 1)
- GABRD (gamma-aminobutyric acid type A receptor subunit delta)
- GJB2 (gap junction protein beta 2)
- MSH6 (mutS homolog 6)
- GUCY2D (guanylate cyclase 2D, retinal)
- HPRT1 (hypoxanthine phosphoribosyltransferase 1)
- IMPDH1 (inosine monophosphate dehydrogenase 1)
- KCNJ13 (potassium inwardly rectifying channel subfamily J member 13)
- KRAS (KRas proto-oncogene, GTPase)
- L1CAM (L1 cell adhesion molecule)
- EPCAM (epithelial cell adhesion molecule)
- MECP2 (methyl-CpG binding protein 2)
- MEOX1 (mesenchyme homeobox 1)
- MLH1 (mutL homolog 1)
- MSH2 (mutS homolog 2)
- MT-ATP8 (mitochondrially encoded ATP synthase 8)
- MT-TL1 (mitochondrially encoded tRNA leucine 1 (UUA/G))
- MMUT (methylmalonyl-CoA mutase)
- NAGA (alpha-N-acetylgalactosaminidase)
- NOTCH3 (notch receptor 3)
- OTX2 (orthodenticle homeobox 2)
- PCYT1A (phosphate cytidylyltransferase 1A, choline)
- PDGFRB (platelet derived growth factor receptor beta)
- ENPP1 (ectonucleotide pyrophosphatase/phosphodiesterase 1)
- PEX7 (peroxisomal biogenesis factor 7)
- PHYH (phytanoyl-CoA 2-hydroxylase)
- PIK3CA (phosphatidylinositol-4,5-bisphosphate 3-kinase catalytic subunit alpha)
- PMS1 (PMS1 homolog 1, mismatch repair system component)
- PMS2 (PMS1 homolog 2, mismatch repair system component)
- PTEN (phosphatase and tensin homolog)
- RPE65 (retinoid isomerohydrolase RPE65)
- RPS20 (ribosomal protein S20)
- SCN1A (sodium voltage-gated channel alpha subunit 1)
- SKI (SKI proto-oncogene)
- SMARCB1 (SWI/SNF related BAF chromatin remodeling complex subunit B1)
- SOX2 (SRY-box transcription factor 2)
- SOX3 (SRY-box transcription factor 3)
- TGFBR2 (transforming growth factor beta receptor 2)
- TP53 (tumor protein p53)
- TTPA (alpha tocopherol transfer protein)
- TULP1 (TUB like protein 1)
- VHL (von Hippel-Lindau tumor suppressor)
- LAGE3 (L antigen family member 3)
- KCNAB2 (potassium voltage-gated channel subfamily A regulatory beta subunit 2)
- IKBKG (inhibitor of nuclear factor kappa B kinase regulatory subunit gamma)
- HESX1 (HESX homeobox 1)
- LARGE1 (LARGE xylosyl- and glucuronyltransferase 1)
- LRAT (lecithin retinol acyltransferase)
- GDF3 (growth differentiation factor 3)
- IQCB1 (IQ motif containing B1)
- IFT140 (intraflagellar transport 140)
- ARNT2 (aryl hydrocarbon receptor nuclear translocator 2)
- SLC12A6 (solute carrier family 12 member 6)
- RNASEH2A (ribonuclease H2 subunit A)
- POMT1 (protein O-mannosyltransferase 1)
- WDR4 (WDR4 tRNA N7-guanosine methyltransferase non-catalytic subunit)
- GJB6 (gap junction protein beta 6)
- PNPLA6 (patatin like domain 6, lysophospholipase)
- AFG3L2 (AFG3 like matrix AAA peptidase subunit 2)
- TREX1 (three prime repair exonuclease 1)
- FAN1 (FANCD2 and FANCI associated nuclease 1)
- CRB1 (crumbs cell polarity complex component 1)
- AIPL1 (AIP like 1 HSP90 co-chaperone)
- SAMHD1 (SAM and HD domain containing deoxynucleoside triphosphate triphosphohydrolase 1)
- MLH3 (mutL homolog 3)
- GMPPB (GDP-mannose pyrophosphorylase B)
- POMT2 (protein O-mannosyltransferase 2)
- RRM2B (ribonucleotide reductase regulatory TP53 inducible subunit M2B)
- TPRKB (TP53RK binding protein)
- RNF216 (ring finger protein 216)
- POMGNT1 (protein O-linked mannose N-acetylglucosaminyltransferase 1 (beta 1,2-))
- OSGEP (O-sialoglycoprotein endopeptidase)
- NUP133 (nucleoporin 133)
- SPATA7 (spermatogenesis associated 7)
- RPGRIP1 (RPGR interacting protein 1)
- NUP107 (nucleoporin 107)
- ERGIC1 (endoplasmic reticulum-golgi intermediate compartment 1)
- PRDM16 (PR/SET domain 16)
- IFIH1 (interferon induced with helicase C domain 1)
- SEMA4A (semaphorin 4A)
- NMNAT1 (nicotinamide nucleotide adenylyltransferase 1)
- FKRP (fukutin related protein)
- RNASEH2B (ribonuclease H2 subunit B)
- CEP290 (centrosomal protein 290)
- RNASEH2C (ribonuclease H2 subunit C)
- TUBB6 (tubulin beta 6 class V)
- WDR73 (WD repeat domain 73)
- USP45 (ubiquitin specific peptidase 45)
- PRRT2 (proline rich transmembrane protein 2)
- TP53RK (TP53 regulating kinase)
- PROKR2 (prokineticin receptor 2)
- RDH12 (retinol dehydrogenase 12)
- B3GALNT2 (beta-1,3-N-acetylgalactosaminyltransferase 2)
- LCA5 (lebercilin LCA5)
- RD3 (RD3 regulator of GUCY2D)
- GDF6 (growth differentiation factor 6)

UMLS: C0375206
